Transcription factor: Gug (Grunge)
Species: Drosophila melanogaster
Database: TransmiR v3, ChIP-seq

Level 1: binding at a predicted promoter (40):
- dme-bantam
- dme-mir-1003
- dme-mir-184
- dme-mir-190
- dme-mir-2282
- dme-mir-2491
- dme-mir-2493
- dme-mir-275
- dme-mir-277
- dme-mir-279
- dme-mir-282
- dme-mir-2a-1
- dme-mir-2a-2
- dme-mir-2b-1
- dme-mir-2b-2
- dme-mir-305
- dme-mir-306
- dme-mir-317
- dme-mir-33
- dme-mir-34
- dme-mir-4943
- dme-mir-4944
- dme-mir-4955
- dme-mir-4962
- dme-mir-4968
- dme-mir-4972
- dme-mir-4978
- dme-mir-4985
- dme-mir-79
- dme-mir-9371
- dme-mir-9374
- dme-mir-9384
- dme-mir-9388
- dme-mir-965
- dme-mir-967
- dme-mir-986
- dme-mir-996
- dme-mir-9b
- dme-mir-9c
- dme-mir-iab-8
